GO term: negative regulation of somatostatin secretion
Species: Canis lupus familiaris
Database: Gene Ontology annotations
Description: Any process that decreases the rate, frequency, extent of the regulated release of somatostatin from secretory granules in the D cells of the pancreas.
Identifier: GO:0090275
Parent terms: is a regulation of somatostatin secretion; is a negative regulation of peptide hormone secretion
Regulates: negatively regulates somatostatin secretion
Aspect: biological process
Evidence codes: IEA electronic annotation

Genes annotated directly (1):
- FFAR4 (free fatty acid receptor 4): involved in, IEA
